# deathpromoting

Organism: Homo sapiens
Source: Harmonizome dataset GeneRIF Biological Term Annotations
Set type: biological term
Association: gene-biological term associations from literature-supported statements describing functions of genes
Measurement: association by literature curation

Genes (12):
AKT1, BAG4, BCLAF1, FADD, IFT57, ISM1, JUN, MAPK14, MAPK8, NOS2, PLK1, SOD1
